TEAD1 (Homo sapiens): relations recorded in MSigDB transcription factor motif sets

TEAD1 controls expression of ACSL3; ACTA1; ADAM33; ADPRHL1; AJUBA; ANGPT1; ANKRD11; AP2M1; APOE; APPBP2; ARHGAP24; ARHGAP29; ARID1A; ARMC10; ASXL1; ATAD5; ATF4; ATP5MC2; ATRN; AVPI1; BCAM; BCL11A; BMP10; BMP4; BMP5.
TEAD1 controls expression of BMPR2; BTF3; C10orf71; C1orf21; C22orf31; CA14; CACNA1G; CALCOCO1; CALHM4; CAV1; CAVIN1; CAVIN3; CCN1; CCN2 [PMID 18579750, 19324876, 19324877, 20110263]; CCSER2; CD36; CDC42EP1; CDH3; CDK2; CDK6; CDKN2C; CEND1; CFL2; CGN; CHD4.
TEAD1 controls expression of CHIC2; CHRNA1; CKS1B; CLC; CLDN16; CLDN2; CLEC18C; CLRN1; CNN3; CNTD1; CNTN6; COA3; COL11A2; COL4A5; COL4A6; COL5A3; COLEC10; CORO6; CPLX2; CPNE1; CRLF1; CRYAB; CTDSPL2; CTTNBP2NL; CYP2W1.
TEAD1 controls expression of DACT1; DALRD3; DCANP1; DDIT3; DDR1; DDX23; DDX3X; DENND1B; DENND2B; DIAPH1; DIS3L; DLG3; DMD; DMPK; DSP; DUSP7; DVL3; EDN1; EFNB3; EHD1; ELF3; ELOF1; EPCIP; EPHA2; ERBB2.
TEAD1 controls expression of ERG; ESR1; ESRP2; FAM50A; FAM53B; FAT1; FBXL13; FERMT1; FGA; FGF13; FGFR2; FGFR4; FHOD1; FOXN1; FOXO3; FOXP2; FSTL1; GABRB1; GALNT12; GAS2L2; GDI1; GHRL; GLP2R; GOLGA1; GPM6A.
TEAD1 controls expression of GPR21; GPRC5C; GREM1; HAND2; HAPLN1; HDGF; HEXIM1; HMGA1; HMGB2; HOOK1; HOXA10; HOXB3; HOXC13; HSPB2; HTN1; ID2; IER5; IGFBP6; IL10; IL17RE; IL6ST; INCA1; INHBA; IRS4; ITGA2.
TEAD1 controls expression of ITGA3; ITGB1; ITGB1BP2; ITGB4; ITPR3; JADE1; JMJD1C; JUND; KALRN; KAT14; KATNB1; KCNE2; KCNH2; KCNJ13; KDM5A; KIF1C; KIFC3; KLHDC3; KLK6; KMT2E; KRT14; KTN1; LAMB2; LAMB3; LAMC2.
TEAD1 controls expression of LDLRAD4; LHX4; LIFR; LIN28A; LINC00482; LMNA; LMOD1; LRRC1; MAN1A2; MAPK10; MAPRE3; MAST2; MBD6; MBNL2; MCF2; MDK; MEA1; MGAT4C; MGLL; MLIP; MLLT3; MMP1; MMP23A; MMP23B; MNT.
TEAD1 controls expression of MPZ; MRGPRF; MSX2; MTF2; MTSS1; MUSK; MYADM; MYH6; MYH7; MYL12A; NAP1L5; NDST4; NEDD4; NES; NEXN-AS1; NFKB2; NHERF1; NID1; NKAPD1; NNMT; NOG; NOTCH2; NOTCH2NLA; NPVF; NR2E1.
TEAD1 controls expression of NR4A1; NRG1; NRG2; NSD1; NTF4; NTN3; NUFIP2; OLFML3; OTX2; PAQR6; PCBP1; PCNX4; PDGFA; PDGFRA; PET117; PGAM2; PGAP2; PGF; PHF12; PIAS3; PIK3C3; PKP4; PLEKHG2; PLEKHH3; PLPP5.
TEAD1 controls expression of PLS3; PLSCR2; PLXNB1; PMEL; POGK; POGZ; POLR1G; POPDC2; PPFIA1; PPFIBP1; PPIL4; PRDM1; PRKCI; PRMT3; PRMT8; PROK2; PROP1; PRRG4; PRSS27; PRUNE1; PRX; PTCH1; PTH1R; PTMS; PTPN11.
TEAD1 controls expression of PTPRJ; RAB11B; RAB30; RADIL; RAPGEFL1; RAPSN; RARG; RASAL2; RASGRP2; RASSF2; RBM47; RBMS3; REST; RGS3; RHBDF1; RNF19A; RNF2; RNF207; ROCK2; ROGDI; RPH3AL; RRAS; SCN8A; SEC14L3; SEPTIN4.
TEAD1 controls expression of SGIP1; SH2B3; SH3BGRL2; SH3BGRL3; SH3BP1; SH3RF1; SH3TC2; SHC1; SIN3A; SIPA1; SIX4; SIX5; SKIDA1; SLC12A4; SLC12A5; SLC16A8; SLC26A6; SLC31A2; SLC5A2; SMAD3; SMARCA2; SMOC2; SORBS2; SOST; SOSTDC1.
TEAD1 controls expression of SPARC; SPDEF; SPECC1; SPEG; SPRED1; SPTB; SRPX2; SYT2; SYT8; SYTL2; TBC1D10A; TBXT; TENT5B; TFDP2; TGIF1; TGIF2; TIAL1; TINAGL1; TMEM125; TMEM86A; TMOD3; TMSB10; TMSB4XP1; TMSB4XP4; TMSB4XP6.
TEAD1 controls expression of TMSB4XP8; TNNT2; TNS2; TPM1; TRAF4; TRIM54; TRPC4; TRPM3; TSPAN17; TSPAN33; TSPAN9; TSPYL4; TXLNGY; UNC13D; UPK1B; VCL; VIS1; VIT; WDR13; WIPI1; WWC2-AS2; ZBED2; ZC3H10; ZIC1; ZNF462.
TEAD1 controls expression of ZNF467.
TEAD1 has its expression controlled by FOXA1; FOXJ1; FOXJ2; FOXO4; GFI1; LEF1; NFE2; NKX2-1; NR3C1; PAX2; PAX6; POU1F1; POU3F2; PTF1A; SMAD1; SOX9; SRY; STAT5B.